Gene list: PMC10232817-Table 2.pdf-11-NR2C2 NR2C2
Species: Homo sapiens
Database: Enrichr library Rummagene transcription factors
Study: PMC10232817
Set type: gene sets mined from supplementary tables of open-access papers
Resource: https://rummagene.com/

Genes (94):
- KIAA1549L (KIAA1549 like)
- TMEM203 (transmembrane protein 203)
- REEP2 (receptor accessory protein 2)
- BAP1 (BRCA1 associated deubiquitinase 1)
- SLC35C1 (solute carrier family 35 member C1)
- TEX38 (testis expressed 38)
- CLINT1 (clathrin interactor 1)
- MAP1A (microtubule associated protein 1A)
- CHAF1B (chromatin assembly factor 1 subunit B)
- FANCF (FA complementation group F)
- RIMS3 (regulating synaptic membrane exocytosis 3)
- SLC25A19 (solute carrier family 25 member 19)
- HAPLN1 (hyaluronan and proteoglycan link protein 1)
- LARP1B (La ribonucleoprotein 1B)
- PEX3 (peroxisomal biogenesis factor 3)
- ZNF189 (zinc finger protein 189)
- MEX3C (mex-3 RNA binding family member C)
- ZCCHC17 (zinc finger CCHC-type containing 17)
- RAC2 (Rac family small GTPase 2)
- BAG3 (BAG cochaperone 3)
- SNTG1 (syntrophin gamma 1)
- CPA3 (carboxypeptidase A3)
- RBM18 (RNA binding motif protein 18)
- REP15 (RAB15 effector protein)
- KRT73 (keratin 73)
- DZANK1 (double zinc ribbon and ankyrin repeat domains 1)
- MTSS1 (MTSS I-BAR domain containing 1)
- SNRPD1 (small nuclear ribonucleoprotein D1 polypeptide)
- ACTRT1 (actin related protein T1)
- LSM4 (LSM4 homolog, U6 small nuclear RNA and mRNA degradation associated)
- SLC37A4 (solute carrier family 37 member 4)
- DPF3 (double PHD fingers 3)
- ITPKC (inositol-trisphosphate 3-kinase C)
- P2RX5 (purinergic receptor P2X 5)
- SNRPF (small nuclear ribonucleoprotein polypeptide F)
- CALCA (calcitonin related polypeptide alpha)
- TUBB (tubulin beta class I)
- CSPG5 (chondroitin sulfate proteoglycan 5)
- ACKR3 (atypical chemokine receptor 3)
- ASB2 (ankyrin repeat and SOCS box containing 2)
- MYOM1 (myomesin 1)
- EVA1B (eva-1 homolog B)
- LENG9 (leukocyte receptor cluster member 9)
- ITGAX (integrin subunit alpha X)
- SUPT3H (SPT3 homolog, SAGA and STAGA complex component)
- HILPDA (hypoxia inducible lipid droplet associated)
- CD93 (CD93 molecule)
- FAM13B (family with sequence similarity 13 member B)
- HP (haptoglobin)
- TMEM39A (transmembrane protein 39A)
- IPPK (inositol-pentakisphosphate 2-kinase)
- TMEM39B (transmembrane protein 39B)
- ALPK1 (alpha kinase 1)
- SMAD4 (SMAD family member 4)
- RBIS (ribosomal biogenesis factor)
- FGF7 (fibroblast growth factor 7)
- SRSF4 (serine and arginine rich splicing factor 4)
- LMCD1 (LIM and cysteine rich domains 1)
- OMA1 (OMA1 zinc metallopeptidase)
- HSP90AB3P (heat shock protein 90 alpha family class B member 3, pseudogene)
- DNAAF2 (dynein axonemal assembly factor 2)
- OBSCN (obscurin, cytoskeletal calmodulin and titin-interacting RhoGEF)
- NRG1 (neuregulin 1)
- FGFBP1 (fibroblast growth factor binding protein 1)
- RFWD3 (ring finger and WD repeat domain 3)
- MRPS10 (mitochondrial ribosomal protein S10)
- ALKBH5 (alkB homolog 5, RNA demethylase)
- SAE1 (SUMO1 activating enzyme subunit 1)
- GMIP (GEM interacting protein)
- ZNF593 (zinc finger protein 593)
- ADAMTS7 (ADAM metallopeptidase with thrombospondin type 1 motif 7)
- SLCO1A2 (solute carrier organic anion transporter family member 1A2)
- PHYHIP (phytanoyl-CoA 2-hydroxylase interacting protein)
- YIPF1 (Yip1 domain family member 1)
- CLVS1 (clavesin 1)
- BOC (BOC cell adhesion associated, oncogene regulated)
- CLDN7 (claudin 7)
- SFRP4 (secreted frizzled related protein 4)
- FXR2 (FMR1 autosomal homolog 2)
- TNIK (TRAF2 and NCK interacting kinase)
- SNRPB2 (small nuclear ribonucleoprotein polypeptide B2)
- HCAR1 (hydroxycarboxylic acid receptor 1)
- SERPINB10 (serpin family B member 10)
- KRCC1 (lysine rich coiled-coil 1)
- PGK2 (phosphoglycerate kinase 2)
- COXFA4L2 (cytochrome c oxidase hypoxia associated subunit FA4L2)
- HPR (haptoglobin-related protein)
- COX8A (cytochrome c oxidase subunit 8A)
- AKR1E2 (aldo-keto reductase family 1 member E2)
- DKKL1 (dickkopf like acrosomal protein 1)
- TREM1 (triggering receptor expressed on myeloid cells 1)
- HSP90AB1 (heat shock protein 90 alpha family class B member 1)
- IHO1 (interactor of HORMAD1 1)
- HSF2BP (heat shock transcription factor 2 binding protein)
